Organism: Mus musculus
Source: Enrichr library MGI Mammalian Phenotype 2017
Set type: genes associated with a phenotype

Genes (58):
- Tmem132a (transmembrane protein 132A)
- Ptpn11 (protein tyrosine phosphatase, non-receptor type 11)
- TP63
- Fgfr2 (fibroblast growth factor receptor 2)
- Fgf9 (fibroblast growth factor 9)
- Cbs (cystathionine beta-synthase)
- Sfn (stratifin)
- Tfap2a (transcription factor AP-2, alpha)
- Disp1 (dispatched RND transporter family member 1)
- Clps (colipase, pancreatic)
- Col1a1 (collagen, type I, alpha 1)
- Alx1 (ALX homeobox 1)
- Hoxb1 (homeobox B1)
- Lrig1 (leucine-rich repeats and immunoglobulin-like domains 1)
- Slc27a4 (solute carrier family 27 (fatty acid transporter), member 4)
- Hoxb2 (homeobox B2)
- Fbxo11 (F-box protein 11)
- Cdk2ap1 (cyclin dependent kinase 2 associated protein 1)
- Hras (Hras proto-oncogene, GTPase)
- Rb1 (RB transcriptional corepressor 1)
- Tnfsf11 (tumor necrosis factor (ligand) superfamily, member 11)
- Kmt2a (lysine (K)-specific methyltransferase 2A)
- Pax6 (paired box 6)
- Gusb (glucuronidase, beta)
- Frem2 (Fras1 related extracellular matrix protein 2)
- Prickle1 (prickle planar cell polarity protein 1)
- Rab34 (RAB34, member RAS oncogene family)
- Msx1 (msh homeobox 1)
- Ltbp3 (latent transforming growth factor beta binding protein 3)
- Foxi3 (forkhead box I3)
- Otx2 (orthodenticle homeobox 2)
- Zic3 (zinc finger protein of the cerebellum 3)
- Pgap1 (post-GPI attachment to proteins 1)
- Nxn (nucleoredoxin)
- Grhl2 (grainyhead like transcription factor 2)
- Trpm6 (transient receptor potential cation channel, subfamily M, member 6)
- Pds5b (PDS5 cohesin associated factor B)
- Ndst1 (N-deacetylase/N-sulfotransferase (heparan glucosaminyl) 1)
- Wdr19 (WD repeat domain 19)
- Ror2 (receptor tyrosine kinase-like orphan receptor 2)
- Tgif1 (TGFB-induced factor homeobox 1)
- Ids (iduronate 2-sulfatase)
- Itgb1 (integrin beta 1 (fibronectin receptor beta))
- Pcsk5 (proprotein convertase subtilisin/kexin type 5)
- Cpap (centrosome assembly and centriole elongation protein)
- Nipbl (NIPBL cohesin loading factor)
- Lrrk1 (leucine-rich repeat kinase 1)
- Tacc3 (transforming, acidic coiled-coil containing protein 3)
- Raf1 (Raf1 proto-oncogene, serine/threonine kinase)
- Gli3 (GLI-Kruppel family member GLI3)
- Cacna1s (calcium channel, voltage-dependent, L type, alpha 1S subunit)
- Nog (noggin)
- Kif1b (kinesin family member 1B)
- Lrp2 (low density lipoprotein receptor-related protein 2)
- Tbx1 (T-box 1)
- Gtf2ird1 (general transcription factor II I repeat domain-containing 1)
- Gnptab (N-acetylglucosamine-1-phosphate transferase, alpha and beta subunits)
- Kras (Kras proto-oncogene, GTPase)

Gene set: MP:0003743 abnormal facial morphology
